# abnormal hair follicle bulge morphology

Organism: Mus musculus (genes given as human orthologs)
Source: Harmonizome dataset MPO Gene-Phenotype Associations
Set type: phenotype
Association: gene-phenotype associations from phenotyping studies of knockout mice
Measurement: association by various assays depending on phenotype

any structural anomaly in the area located in the bottom of the permanent portion of a resting (telogen) hair follicle where the cells of the external root sheath of the hair follicle are contiguous with the basal layer of the epidermis; this portion of the follicle is involved in the generation of a new hair at the onset of the hair growth cycle (anagen) and contains the hair follicle stem cells (Mammalian Phenotype Ontology, MP_0009759)

Genes (10):
- ARPC2 (actin related protein 2/3 complex subunit 2)
- HERC3 (HECT and RLD domain containing E3 ubiquitin protein ligase 3)
- KDM7A (lysine demethylase 7A)
- MYO6 (myosin VI)
- OXR1 (oxidation resistance 1)
- PEX3 (peroxisomal biogenesis factor 3)
- RHOT2 (ras homolog family member T2)
- SLC16A2 (solute carrier family 16 member 2)
- TMEM98 (transmembrane protein 98)
- TRAF3IP3 (TRAF3 interacting protein 3)

Link: http://www.informatics.jax.org/searches/Phat.cgi?id=MP:0009759
